Gene list: DOCETAXEL ANHYDROUS
Species: Homo sapiens
Database: Harmonizome dataset DGIdb Drug Targets 2026
Link: https://dgidb.org/results?searchType=drug&searchTerms=DOCETAXEL ANHYDROUS
Set type: drug
Association: protein-drug associations by data aggregation and curation
Measurement: association by data aggregation

Genes (88):
ORM2, XRCC4, VAC14, PRDX4, SULT1C4, CHST3, TANC1, SPG7, GAS6, RNF8, CYP4B1, PPCDC, TLE3, ABCC6, EPHX1, XRCC3, ACSS2, PGP, ABCC10, MDM4, ATP7A, STK11, MAP3K1, CCL2, ALDH2,
MUC16, RPL13, NR1I3, SOD2, CD44, SLC10A2, XRCC1, HLA-DQA1, FBXW7, AKR1C3, HNF4A, CYP2A6, IGF2, KLK3, GSTM1, HLA-DQB1, CYP1A1, FOLH1, NAT2, TUB, SLCO1B1, DDIT3, ABCC1, HLA-DRB1, RAF1,
KRAS, ABCG2, ERBB3, GSTP1, NR1I2, IL6, BRD4, BAX, PGR, TUBB1, HRAS, RXRA, FGFR1, ERBB2, TUBB3, TNF, TUBB, BIRC5, PIK3CA, PPARD, PTEN, BCL2, ESR2, TUBA3C, TUBA4A,
TUBB2B, TUBB8, TUBA1B, TUBB6, TUBB4A, TUBA1C, TUBA3E, TUBB4B, TUBA1A, TUBB2A, FGFR3, TP53, ESR1
